Organism: Caenorhabditis elegans
Source: WormEnrichr library GO Biological Process AutoRIF Predicted zscore
Set type: genes predicted for the term from their co-expression with genes already linked to it

Genes (200):
afd-1 ani-1 apr-1 arrd-4 asd-1 baz-2 bet-1 bet-2 bltp-2 brf-1 C02F12.8 C05E11.3 C06A5.3 C06B8.7 C32D5.10 C33A11.2 C50B6.3 C50F2.2 cam-1 cbp-1 ccr-4 cdc-14 cdc-25.2 cdh-4 ced-4
ced-5 ceh-44 ceh-58 ceh-6 chd-3 chd-7 citk-1 cls-3 cnt-2 coh-1 crb-1 csb-1 csk-1 cyk-4 daf-1 daf-19 dcap-2 ddr-2 dip-2 dlg-1 dnj-5 dnj-8 dpy-21 dpy-22 dpy-27
dpy-28 ebax-1 efn-4 egl-27 egrh-3 ehs-1 emb-5 epc-1 eya-1 F12F6.1 F14B4.1 F20C5.6 F23D12.2 F31A3.5 F36D4.5 F46H5.4 F53B3.5 F53C11.5 flcn-1 gei-4 gei-8 gex-2 gid-1 gls-1 gogo-1
gon-14 gon-4 grk-1 hcp-6 hmp-1 hmp-2 hmr-1 hsf-1 igcm-3 ing-3 inx-3 inx-7 jmjd-2 K09E3.7 K09F5.6 K10C3.4 kal-1 kin-4 lag-1 lat-1 ldb-1 let-418 let-526 let-711 lgl-1
lin-36 lron-11 lsd-1 lsy-12 M01B12.4 mab-20 maco-1 magi-1 mbk-2 meg-1 meg-2 mel-11 mes-1 mes-4 mex-5 mex-6 miz-1 mrck-1 mtm-3 nfyb-1 nhr-20 nlr-1 noca-1 num-1 par-3
pbrm-1 phac-1 picc-1 pig-1 pis-1 pqe-1 pqn-15 pqn-20 pqn-41 pqn-59 pqn-65 pqn-87 ptp-3 puf-6 pup-2 R09F10.3 rbr-2 rig-4 rin-1 rnp-1 rsa-2 sam-10 sax-3 sax-7 scc-3
sdn-1 sel-5 set-14 set-16 set-19 sin-3 snx-27 sor-1 spat-3 spc-1 spn-4 src-1 srgp-1 sumv-1 sup-17 supr-1 sur-2 swsn-4 swsn-7 T09B4.5 T10D4.6 T11G6.5 T26C12.3 tag-266 tam-1
ten-1 tlk-1 tmem-131 tol-1 top-2 trcs-2 tres-1 trpp-9 ttc-17 unc-34 unc-40 unc-71 unc-84 vab-1 W05H9.2 W05H9.4 wdr-20 wnk-1 xpo-1 Y50D4C.6 Y50D7A.8 zfp-1 zif-1 ZK829.9 ztf-8

Set: male gonad development (GO:0008584)
